selective pituitary thyroid hormone resistance
Mus musculus, Alliance of Genome Resources disease annotations

A hyperthyroidism characterized by mild to moderate hyperthyroidism, impaired pituitary response to thyroid hormone, elevated levels of thyroid hormone, and association with thyrotoxic features that has material basis in heterozygous mutation in the THRB gene on chromosome 3p24.2.

Identifier: DOID:0111374
Synonyms: familial hyperthyroidism due to inappropriate thyrotropin secretion; pituitary resistance to thyroid hormone; PRTH; selective pituitary resistance to thyroid hormone
Parent terms: is a autosomal dominant disease; is a hyperthyroidism
Evidence codes: IEA electronic annotation

Associated genes (1):
- Thrb (thyroid hormone receptor beta): implicated via orthology, IEA based on THRB (Hsa)
